Organism: Homo sapiens
Source: Harmonizome dataset DisGeNET Gene-Disease Associations
Set type: disease
Association: gene-disease associations curated from genetic association studies
Measurement: genetic association by data aggregation from genome-wide association and other genetic association studies

Genes (8):
- CALB2 (calbindin 2)
- CCND1 (cyclin D1)
- CTNNB1 (catenin beta 1)
- DICER1 (dicer 1, ribonuclease III)
- FOXL2 (forkhead box L2)
- MME (membrane metalloendopeptidase)
- PGR (progesterone receptor)
- VIM (vimentin)

Gene list: Microcystic Stromal Tumor
Link: https://www.disgenet.org/browser/0/1/0/C3838965
